# DNA replication factor A complex

Organism: Schizosaccharomyces pombe
Source: Gene Ontology annotations
Aspect: cellular component
Evidence codes: IBA biological aspect of ancestor; IDA direct assay; IEA electronic annotation; IPI physical interaction

A conserved heterotrimeric complex that binds nonspecifically to single-stranded DNA and is required for multiple processes in eukaryotic DNA metabolism, including DNA replication, DNA repair, and recombination. In all eukaryotic organisms examined the complex is composed of subunits of approximately 70, 30, and 14 kDa.

Genes annotated directly (3):
- ssb3 (DNA replication factor A subunit Ssb3): part of, IDA PMID:8702843; IPI PMID:8702843; IBA
- ssb2 (single-stranded DNA-binding protein Ssb2): part of, IDA PMID:8702843; IPI PMID:8702843; IBA
- ssb1 (DNA replication factor A subunit Ssb1): part of, IDA PMID:8702843; IPI PMID:8702843; IDA PMID:9111307; IBA; 1 more

Identifier: GO:0005662
Synonyms: replication protein A; RPA
Parent terms: is a nuclear protein-containing complex; part of nuclear replisome
